PMC7429792-40104 2020 487 MOESM3 ESM.xlsx-MSC Enriched miRNA target-NAME MSC
Homo sapiens, Enrichr library Rummagene transcription factors

Study: PMC7429792
Set type: gene sets mined from supplementary tables of open-access papers
Resource: https://rummagene.com/

Genes (1724):
MTFR1 GADD45B ENTPD5 SULT4A1 TMEM185B SLC60A2 ADGRG1 ACP5 CNOT8 DDIT4 MRPL55 CSTF2 C5AR1 CDS2 PSME1 HPN PLAC8 MUTYH DBT ANK1 TIMP4 STAT3 TRMT61A TNFRSF19 APOM
CCR7 ACBD4 MTHFR ZGPAT KCNJ5 ALDH3A2 KCNC3 AKIP1 DEGS2 STEAP3 SLC7A1 SMC2 CD200 CCP110 WRAP73 BARHL2 KIF13A IDE SLC16A9 MTHFD1 NAA60 TMTC4 CD74 CHPF2 VASH2
ILKAP ATG2A ACOXL MTRF1 MGRN1 ABCC5 KIT PECR FLVCR1 MRPL9 CLEC11A WLS TOB2 FOCAD PDCD11 ATG14 LAMTOR3 UBE2J1 TRAPPC14 FRMD6 ZNF557 RBM39 CCNB2 PMF1 FCHSD1
DTX4 JMJD6 IMPDH2 APOBEC3B ICA1L TSN TMEM53 ATG9A B3GNT7 TMOD1 ITPRID2 BUD13 LAMC1 IQSEC1 EVC BNIP1 LIPC DRC4 CDC5L MLLT10 RPAIN ADRA1A BDH2 PTGER1 PCARE
CAVIN1 RPRD2 PGAP6 ME1 RETSAT L2HGDH NAP1L1 PPIC GOSR1 ZHX3 HLA-DOB UBE2L6 TAF11 HSPA8 GBX1 DRG2 SNCB CMYA5 ARHGAP35 ARNT ARHGAP9 SCNN1G FMO5 CDC6 PPP1R7
FADS2 TNFSF12 M6PR RNF169 TMED1 ACKR5 EIF4G1 RAB14 CHURC1 CEP83 PHETA2 SORCS2 IL12B IL7 NPR1 PSMC3 CDCA7 ZDHHC20 ICMT RAI1 ARAP2 F3 SUMF2 SLC24A4 CHD3
AXIN1 TMA16 DBR1 RAB26 SPSB3 DR1 SIAH1 CERS4 WNT2 MRO MIER3 HOXB9 FBXO21 LGALS8 CCDC127 UBE2Z CITED1 NKIRAS2 ABI1 NOS3 BTN1A1 MRPS11 COMMD7 RTN4IP1 SLC7A10
MMP8 VPS26B XPC ASPHD2 COPS7B STT3B SNAP23 FCGR1BP BRMS1L COX18 JHY ZNF142 MCM2 RGS8 PLK3 SPIRE2 STRIP1 MAD1L1 FCSK PTPN11 ROM1 ST8SIA2 SYN1 TOR1A EMCN
DSP A4GNT LMNB2 SLC9A7 ACSF3 SCAF11 SH3BP2 MAPKAPK3 PIK3R6 PTPN1 LENG8 SETD4 NCOA4 EPHA2 HLTF ZNF341 WHR1 NMT1 SH3GL1 PTTG1IP HMGCR FCHO1 PTGDS SACS NECAP2
TRIM28 FLT3 UBE2T TCF23 RNF38 HJURP CD3E AQP3 CMPK2 GPR68 LRP2BP VANGL1 FBXL3 LCA5 FRK TMEM144 NAPSA FRZB SSR1 PCYT1A HMGXB3 NSFL1C FHIP1A SAMD4A G3BP1
SFXN1 SCCPDH MMP14 CDC42 CHL1 YOD1 PPWD1 SPP1 SLC17A7 NAPG TMED5 SRL DDR1 MST1R FARS2 PIAS4 CCDC62 ATG13 GCNT7 CCDC47 PSMD2 PAFAH1B3 TPGS1 CDYL2 EMX1
KRT8 PMF1-BGLAP SP110 NDOR1 ALPK3 MPND TNNC1 PLEKHO1 ZNF507 RNF4 SEMA4B DYRK1A EPHB3 HAPSTR1 LMTK2 TCF3 MAPK1IP1L COA7 KLK14 SHKBP1 PTGIR AGO3 PAXX RGS6 CDKN2B
ALG11 GNMT MYO1D DDX12P INSL5 OPA3 DCAF6 USP3 MAP6D1 YEATS2 INVS YTHDF2 CHORDC1 ABHD2 NIBAN1 RAP2A SLC25A11 CPXM2 PEF1 TEAD2 SLC36A1 MGLL ZNF35 PLCH2 SGK2
ZC3H12D DNAJB4 SH3BGRL2 COMTD1 GATA6 SKP2 FTSJ3 ZNF207 TNN LDLRAP1 NECTIN1 MPZL3 SPOCK3 RAVER1 ANKRD52 MAP2K1 ABCG1 TMEM178A HNRNPLL UBAP2L SLC5A9 GRAMD1B RAP1GAP ZFC3H1 SGSM1
PPP2R5C INSYN2B CRAT ARFGAP2 SULT1C4 HIPK3 USF2 FAM76A ECHDC1 CCDC50 CHST15 MS4A7 PLCG2 SKAP1 FOXRED2 CSF2 VEGFB RNF114 AAR2 WDR31 TMC6 OCRL PLEKHG3 TMEM88 FAM169A
SAE1 MELK KIF3C MRPL4 SLC7A6OS ZNF445 GLOD5 SSPN ITGB5 ADAM22 ADAM2 TBPL1 CELF1 RIPK3 RAB8B FTO ZMAT3 NAV3 C1RL ZFAND3 PDCD1LG2 IRX3 DDX59 RAB31 LMOD2
OSBPL2 TTC4 ZNF2 GCNT4 GSG1L SMARCD1 PLLP APP RC3H1 TRAF6 PGM2L1 UBE2E1 SEMA6C PEX11G DERL1 PRDX6 TMEM263 PEX11A ENDOV NUP210 SMURF1 IMMT SLC37A2 TOMM20 CEP44
ACAP3 IMPACT TNFSF13 ANKRD39 UPP2 MINK1 CTDSP2 ACTR8 CREB3L2 NEURL1 CCDC9B PRMT8 ACSF2 SLC2A7 TPCN1 SLC9A9 PTK2B USP6NL COL8A2 NOA1 AMBRA1 SLC2A8 PPM1J TMEM42 EYA2
CDHR2 RWDD2A NIPAL4 KLHL30 MAP1LC3B ABLIM2 EEF2K PDRG1 RMI2 NIPA2 PPP2R3B CMTM5 SPRY4 SNTG1 PSMC4 YBX1 DTYMK URB2 STX1B TESPA1 CKS1B PPP1R14B METTL18 NDUFB11 FGF1
C2CD2L IPO7 CPN2 HGS ZFYVE19 MAP1S MAFG TLE4 IFNGR1 CCDC184 RUBCNL SRSF4 CFAP45 CLIC4 POMGNT1 TMEM94 PTPDC1 MREG NCALD TRAF3 CRTAM NXNL1 TPD52L2 HMGN5 TMEM186
UGT8 DNAJB2 ATXN1L ENOX2 VPS16 PARP8 TUBA4A SLC16A4 PTPN3 MARK2 MMAB FBXO7 IHH ZNF250 IL4R FHL2 SLC25A23 HPSE SLC25A34 SSH3 MLEC VPS53 CCNH CHST13 JADE2
NCLN HAPLN3 MKNK2 ATXN7L1 ABHD1 PTGES2 PINK1 HLX STN1 CHRNA6 ARHGAP26 CAPZA2 SPNS2 ENTPD8 ASTN1 DGAT1 GLYR1 STX12 SACK1G ASPG GCM1 PHPT1 PAPSS2 LARP6 TCF21
ZFTRAF1 CBLC LMBR1L CBX2 CDK9 IAH1 TBCE AQP4 SLC26A2 ASB13 MYH7B CCDC158 PSEN2 SDCBP EIF3A MTFR1L GPR17 ITGB2 LPIN2 CLCN1 TAOK2 ABTB2 MLLT1 UQCRC1 DCK
ANTKMT FAM124A PHC3 QSOX2 CFLAR PFKFB3 KCNT1 EMC7 HHATL CEP104 KDSR CNPY3 TFB1M LRRC24 CCNB3 RTN1 SLC17A5 FYRD1 ZNF558 OGFOD2 ZBTB43 ARHGEF6 NDUFS7 KAT5 MSI1
GRM1 UBA7 DDX47 DLG2 JAKMIP2 CCDC92 FOSL1 PTPRH TAC4 FAM163B PICALM NUDT21 MRGPRF THBS2 SNAPIN BMP1 FAF1 ASAP2 CTNS POFUT3 LANCL2 RAB4A RUVBL2 ACVR1B PTP4A3
BGN HVCN1 SEC61G DCTN5 ELOVL1 RRP1B MIMS2 LMAN2L NAGLU HADH MTSS1 NAA15 SUSD2 SPATA6 DEPDC5 NEUROD2 TBC1D25 PLS3 ZNF784 MTPAP NUP54 HYOU1 NHERF4 TLK2 PRPF31
AVL9 CACUL1 ZNF516 SLC35E3 TIGAR EPB41 HEPH LDLRAD4 UQCC4 DGKD NCOA5 ANGPTL4 SLC35C1 DLG1 NEU3 ESRP1 MGAT1 SYVN1 SLC10A5 DNM2 ZGRF1 CUL5 HIVEP2 ALKBH3 TTC13
RUSF1 AURKC ARHGEF37 USF3 PIP4P2 CDC25A ZNF646 B3GNT9 NFXL1 HS3ST2 CDK4 GMEB2 NUDT16L1 DAB1 ATP5PB SGSM2 F10 NFATC3 PAK3 MLKL CARD10 SNAP29 CDC42BPA QRICH1 KIAA0753
SPON2 CA7 RB1 MRPL18 TMEM61 POLL SLC12A6 NUDT17 GFM1 NCOA2 CHP2 PDE7B SERAC1 RIC3 VIPR1 GSTA1 SNX19 FAM53B ROS1 CD79A TNPO1 RASSF7 DPH5 DOCK3 HIF1AN
IL17RB LSM14B SPTLC2 PHF5A CCT7 RHOBTB2 CTU2 H6PD MLC1 CFAP91 FGF6 RTKN PNKP SPTSSB CNOT6L SDCBP2 PLEKHA8P1 CCDC59 SFT2D2 RALGDS NMRK1 TRIM62 RNF150 PURG TOM1
TCAP SKAP2 ZBTB16 HOXD13 SLC29A1 HSPA12B CD52 GGN LRRTM3 DPYSL3 BCL11A SFXN2 RPH3AL SIPA1L1 DNALI1 PDGFA AKAP8 HYAL3 GOLIM4 PAXIP1 MAP3K3 XYLT2 GPR63 TMEM164 MGAT3
TSLIG1 OTC ZNF526 NADSYN1 PPARD DNAJC18 DAPK3 ZNF423 TEKT1 NCBP2 POLR3A CRP KCTD13 SV2A TICRR NKAPD1 LDHD PNRC1 RNF14 MSI2 ZNF512B ZSWIM1 LPIN1 ZCCHC24 PLEKHA8
CPSF6 RND1 KIZ EIF3B LITAF TRMT9B ANKRD40 UBL4A SUGT1 NR4A1 CCDC77 HCLS1 RASSF4 SASH3 CRISPLD2 DDX31 PDZK1 CCL11 GIPC1 MYF6 ID1 PHF6 SIN3A NUMBL CABIN1
NGB CYB561D1 SLC1A3 ASS1 GRAP2 LOXL3 THTPA PRDM1 TMC8 FMNL1 RALGAPA2 MAK16 FBXO31 MAPK3 NUBPL MTDH ARMH3 DUSP3 S100G ELK4 PTPRA CDC42EP2 B3GALT5 CSF1R IGFBP5
GTPBP1 GPR132 SNAI2 RNF145 COX6A1 EIF2AK3 ITIH5 CLRN3 KLF12 SYT4 MAP2K3 PCK1 IL2RB ALDH9A1 FBF1 SLC7A9 PSD2 EPN3 ZNF275 MCF2 CNN1 CEP192 PLEKHA7 FARSA KANSL3
SLC43A1 EFCC1 ITGA5 BDKRB2 SNX29 ABCB8 AIDA LGI3 CRACR2A ZNF473 ITPRIPL1 COMMD6 EPB41L5 HSPBAP1 RRN3 GSTA2 FBXL16 POLDIP3 ZC3H7A ZSWIM7 GNPDA1 SLC25A46 AXIN2 ABCD2 DLST
VSTM2A IRF4 GLT1D1 NRF1 FBXO30 NDNF MFSD11 RBBP5 RSRC1 PNPO PITPNM3 CCL8 SMC1A LRP11 MAP1LC3B2 RAD54L RCCD1 PRPS1 PRKCE SIT1 GFOD1 OTUD3 TMEM134 PRPF19 GRPR
ZKSCAN5 PSMC5 IQSEC3 CPNE5 RCC1 CLDND1 TPP2 PIK3C3 STRADA MAP4K2 RBMX GLMP NFYA DLGAP5 SUDS3 ITGBL1 TSC22D1 CAMK1G DUSP5 SNX12 ADGRL1 SLC39A10 FAM120B ARMH4 FOXF1
C1QL2 OPCML GGA3 IL27RA GRM2 INHBA NFE2 LRCH3 RALBP1 AGPAT2 SPRY3 SULT1C3 APBB2 BCL2L1 CPA6 PAN2 SLC25A32 IKBKG NAT9 SLC6A19 HABP4 SLC16A5 IDO1 SCARF2 CFAP276
CELSR1 LUZP1 CENPE MYPN NEIL2 ATG12 XXYLT1 COX10 TRABD2B TMPRSS13 SFPQ DPM1 AMOTL2 CCDC69 NHEJ1 EDAR NELFCD MFAP3L ARRB1 UNC5A CNP ELF4 ADGRG5 DNPEP MATCAP2
NFIX THOC3 MXD1 MIP TMEM175 ETV6 GLTPD2 THEM6 GNAI2 TMEM51 POP4 PPP1CC MCHR1 RGS10 BET1L GBX2 ARHGEF25 HNF4A LYPD1 FCER2 RIMOC1 PTCH1 FGD1 ADAMDEC1 FAIM2
SETD5 LONRF1 PAPOLG ST6GALNAC1 KDM4A DMPK CFP ST8SIA5 PDIA6 SLC38A2 PEX5 ACER1 FASTK RHBG KRT80 CLCC1 SYT7 POLR3E PDLIM5 TRPM7 DDX11 MAVS SEC63 EVL SYT12
NALCN SHROOM3 ATRN LYPD5 CDC20 ZDHHC3 PRADC1 ABHD12 CNTN2 APOA5 ARID5A PGP MANBA AKAP3 FLRT1 MINPP1 IFITM3 TMEM167B ODF2 EDA EIF4E2 RBBP8NL CSAD IFITM2 NDRG4
RLBP1 STRIP2 SLC6A1 GPR152 LGMN THRB DESI2 RNF149 ELL SLC5A1 BABAM2 ITGA3 AGO2 CWC15 IFIH1 RPL6 CASKIN2 SLFN14 PPP2R5B MSTN GIT2 HDHD2 NCAPG TUBB6 PROSER2
IL21R ETV5 RASGEF1A VWF ATF7IP2 CSGALNACT2 SLC6A11 HM13 A1CF MAP7D2 RALGAPB SNX10 TAF5L MAPRE2 PCSK2 PI4KA OLFM2 PHTF1 GHSR CDC42EP1 DOT1L CCDC51 KDM5C STK32B GATAD2B
IPO8 ELAC2 RNF122 EIF2S2 CREB5 MTMR3 IQSEC2 KCNJ10 DAPK2 P3H1 ANKRD35 STXBP5 DIMT1 MED7 PKP1 FCHSD2 BOK OSBPL8 TNIP3 ADM SLC25A22 EZH2 PDZK1P1 RELL2 NFASC
RASL12 TSTD2 TRPV5 CDC7 CCM2 PSMD13 PPP2CA RRP7A TLN1 NIF3L1 PHOX2B RBL2 NFATC1 CCND1 TUB EXOC2 GBA1 TEAD4 TLR2 GIT1 YY1 H1-4 VEPH1 NR1H2 TMEM268
MBOAT1 OXA1L PPM1A SLC5A12 PIK3IP1 SATB2 EIF2AK4 EVI5L RUNX1 HAGHL FAAP100 MLXIPL FAM222A NEFL FSD1L APOBEC3F RRP7BP GPR108 CREBL2 SPDEF TPPP3 APOBEC3D SRF MTREX SLC35B4
FUT7 ABLIM3 ARHGAP1 ARPC1A MBLAC2 RBM41 CHST11 GDF10 EBI3 ANAPC4 WRN PRSS12 VAT1 FOXP1 ATP1A3 ZFYVE27 PIK3C2B ECHDC3 BCKDK NSD2 CDKN2A SLC66A3 SHISA5 MSH6 PCYT1B
TRIM46 MLLT6 DOCK7 TTC38 PDPK1 ARID1A TXNDC17 TENT4A SYNGR1 EPGN HSF1 TMEM184C GFRA2 ANXA13 CLEC16A CISH RRBP1 CLN6 FOXN1 IFT122 FBXO2 VPS37C GPX2 MCU DCBLD2
DGKE SPHK1 IRX2 SCNN1A ENTPD6 ERC1 PLA2G10 SPART MTOR JAG1 POMT2 ZBTB7B NAP1L4 RBM11 USP13 POR PLEKHM1 DUSP7 ARMCX5 ABCA3 SLC26A9 FNIP1 TRIM29 UEVLD SLC6A8
NUCKS1 PSMC3IP MYMK MBNL1 EPHA1 MBD1 KDM4C MPZL1 NDST3 GNAO1 TTC7B PPP1R12B PITX2 KEAP1 BAG1 MED12L CNR2 MIF4GD RIPPLY1 SBF1 RRP36 TNPO3 MIGA1 NOS1AP CYGB
KLHL22 TTYH2 MARCO STK35 DNAI3 ARHGAP20 CD247 DDO CCDC97 ELMO2 PGAP1 EFCAB8 DHX15 ALKBH5 CYTIP CDHR1 TSPAN14 LRRC32 MYT1L ACOX1 VPS51 ALDH7A1 SYPL2 DPF1 BYSL
PMEPA1 SULT2A1 KCNK5 DDX25 AGFG2 RAB43 DGKZ CLXN PRSS53 ABHD14B DCLK1 SOAT2 NUB1 EIF4B GRIN3A FGF12 NCBP2L ZIC3 GRWD1 UPK3A HDAC8 CHD2 RAPGEF3 TMPO PARK7
EEF1D TTLL9 RIN2 PDPK2P XTBD1 CALCRL RABEP2 USP12 GSTA3 ARF3 SYT2 VIPR2 BMS1 TNFAIP1 BAHD1 COG5 CFTR SEMA5B ANKRD13A CHTOP AP3M2 MNS1 PPP1R12C CAMSAP3 EPCAM
TMEM184A UQCC2 ARHGEF10L RORC SNX29P2 TMEM179 RAB29 TMEM63A EFR3B LRRC31 SRSF6 TSSK4 MLXIP ROBO3 BDH1 PTDSS2 OSTM1 GNL3L ORC2 TNMD POLD2 PIP5K1C KAZALD1 PIGT CHKB
KCTD6 DQX1 KLF16 PISD AIMP1 STX3 DNMT3B NDUFV3 PSMB3 PTPRD SMYD4 CRTAP PCED1A PLAA MAPT TK1 CREBRF ARAP3 CYB5B PSME4 MED23 CD72 UBE3A XPR1 LMNA
SINHCAF TFE3 SEC22C CST3 DCLK2 NDFIP1 GPR83 MYD88 RPL32 LZTS1 WDR75 NUP155 APOBEC3H HYAL1 CCAR1 XPO7 PTBP3 PIK3CD MICU1 TBC1D10C LBP PALB2 DAZAP2 UBASH3A EHD3
DDX6 FNBP1L IFT88 TINF2 WDR20 TICAM2 CACNA2D3 MXRA7 TOPORS SCO1 SLC52A3 UBE2K WBP1L RAB38 PLEKHD1 CD44 SRPK3 CLDN2 OSGIN1 WIPI2 TECR CCL13 MGAT5 PLCXD2 ABCF1
GP2 CARD11 SLC6A4 PAXBP1 ZNF12 CD3D FOXA1 DDX11L8 CGNL1 MYCT1 ADAMTS1 VSTM2B CRNN CADM3 RFC5 OSGEPL1 HMG20B ATP13A3 TRAM1L1 CDHR5 NOL7 SGMS1 VEGFC CYP19A1 MAEA
ITGB8 YARS1 NOL4L NKAIN4 VPS72 FAM8A1 TNFSF12-TNFSF13 KLRB1 IVNS1ABP NEK10 TMEM135 WDR82 ANKRD44 KIF2C KANSL2 HCRTR1 DNASE1L3 STX6 AP5Z1 SPATA2 SPOUT1 ACTN4 PER1 WSCD1 CHRNE
RAB3A SLC46A2 TADA2A ATP6V1E1 LRRC8A SCYL3 CDC45 KPNA4 IQCK NR1I2 GSTA5 QKI ZSCAN20 TRPM2 PIMREG GATAD2A TCTA TIA1 RPS6KL1 YAF2 SREBF1 TLCD3A ACLY ARHGEF19 SLC6A9
FURIN GPD1L POLR1G TMF1 MAN1A2 SLC16A12 UBR1 MANSC4 YBEY NUAK1 SNAI1 DGCR2 PFKFB1 ASIC3 GNG2 OVOL1 NBEAL2 STAB1 RNF44 SLC4A8 ARL10 SCAMP1 EDEM3 CHUK ADORA1
APOBEC3G TMEM125 HGFAC ARL6 GGT5 ANO3 EXOC7 CEPT1 OTOP3 NUAK2 ELP4 ARIH1 DLL4 ASH2L UBTD1 ADAMTSL2 FCGR1A DPP7 SMAD5 FAM168A ADAMTS2 TCIRG1 ANKRD53 SRARP ZNF827
YIPF2 PDE4D COG3 CCDC117 GIPC3 PFKFB4 SMARCB1 TMEM252 LBR KCNG1 CIRBP GORASP2 SECISBP2 NRN1 PAX5 MAPK11 ARHGEF5 PSEN1 CTDSPL2 PRPF6 CRTC3 EGFL7 TNNI1 NAALADL1 NSMF
SCUBE3 TRO POLR3C FOSL2 CYP4B1 TNFRSF1A MTRES1 PRKAA2 SYNE3 TTF2 DENND1B CR2 UTP18 RASD2 GHRHR METTL24 PLVAP HGF CYS1 RRN3P2 ZFR2 COX5B COL14A1 RBM47 WWP1
LETM2 DHX57 SLC38A3 ZC3H7B SORL1 RNF13 ADGRG3 CWF19L2 FLYWCH1 GTF3A EIF3I DNAJC5 NUDT3 GPATCH3 FAM171A1 CDH24 PCMTD1 GGCX TLE2 ACOT13 SMAD2 GNB1 GSTO2 CD47 SARDH
GDPD5 KANSL1 TUBB TAF1B LRSAM1 COG1 MRE11 SMCR8 VAPA C2CD5 PPP2R3A IGFBPL1 ACAP2 TMEM139 ATP6V0D1 PTGIS RIMS3 AP1M1 IMPDH1 DYRK2 HUS1 PMPCA PKLR PFN1 ADO
RHOA SLC30A6 HMOX1 TAF3 CCN6 ANKRA2 VWA5B1 AMER1 CD8A FAM114A1 CMKLR2 HCN3 GLIPR2 MAP4K4 ELAVL1 TBC1D2B KBTBD7 CUL3 SEC24C LIMD2 PIGO GNG4 SCMH1 UBLCP1
